CHAMP1 (chromosome alignment maintaining phosphoprotein 1)
Homo sapiens, ChIP-Atlas target genes

Method: ChIP-seq peaks within 1 kb of the transcription start site, averaged over public experiments; at most 1,000 genes are listed

Genes ranked by mean peak score (1000):
TRIP4, RNF103-CHMP3, RMND5A, SEC22B, KCTD9, CDCA2, RNF216, ATR, VTA1, NMBR, USP15, TCERG1, KDM3B, ARMC1, NPAS4, NUF2, MRPS33, CALM2, PAXBP1, NUP214, ARL4A, TOP3B, ECT2, PSMB7, MIS18BP1,
UBE4A, CENPE, NGDN, PRAME, EIF5A2, SPRYD7, MTERF1, RPS7, GTF2H2C_2, ZNF138, UBE2T, HMGB2, SECISBP2L, CYB5B, GTF2H2, COX7A2, MTRES1, HTR5A, SMN2, SMN1, PPIG, SPOCD1, ITGB3BP, EFCAB7, SSBP1,
GTF2H2C, ZSCAN12, CENPF, MED4, MTFR2, KDM3A, CCNA2, KLHL20, ALKBH3, MED23, ZNF391, LUC7L2, FMC1-LUC7L2, GFM1, METTL8, DCAF17, STK38L, CCNC, STAM2, SAE1, KRR1, AP3M2, FAM133B, ATL2, RPL5,
SNRPD1, SMG8, PDE7A, RBBP5, TPR, ODR4, SCAND3, NCAM2, FMC1, CYB5R4, COMMD2, CCNG2, EIF3F, SPRING1, RNFT2, MTMR9, FZD1, LZTR1, SGO2, ASPM, HMGCS1, WASHC2C, RBM45, POLR2J3, SLC35E2A,
RPS14, MOB1B, ARL6IP1, RBM17, BUB1, DMAP1, TSLIG3B, NUP155, NRBF2, SMIM8, PPP5D1P, CALM3, MTRNR2L2, FH, ZNF300, NDUFS7, INTS12, GSTCD, MSANTD4, VILL, ALG10, ZNF221, GDAP1, YJU2, DNAJB12,
AARS2, CENPC, CYP51A1, FBXO8, CEP44, HIBCH, MRPL40, HIRA, CSTF1, AURKA, SUPT7L, SLC4A1AP, SF3A3, ERICH6, SMIM12, H4C3, TRMT2A, RANBP1, UTP3, TRUB2, DENND4A, COQ4, SNIP1, MARCHF2, ENOSF1,
ZSCAN30, HDAC1, DEPDC1, XKR7, GBA1, THUMPD1, SCG3, C2orf69, WASF2, ZRANB2, ZMPSTE24, PAFAH2, GP1BB, HPCA, CNEP1R1, UFD1, MRPS30, CDC45, ZNF408, ARHGAP1, RHEB, NIP7, GOT2, COG8, MED15,
HINT3, IPO11, CKAP5, KDM1A, PRKCI, BMS1, GYPB, SLC35B1, PTCD2, MRPS27, PNPT1, ZSCAN25, ZBTB40, GORASP2, C1orf174, PDE12, FRG1, ANKRD17, API5, ZMYM6, PIK3R3, TRAF6, RAG1, FABP6, ATXN7L2,
ZNF212, CKAP2L, ZNF165, SMG7, AP1G1, INO80C, TXNL1, MTF2, CRKL, ATP5MC3, VPS13B, STEEP1, COPS4, USP30, UBE3B, MEMO1, MYLIP, CT45A9, CT45A8, CT45A2, TNPO3, CCDC59, SLC33A1, RBM48, PEX1,
RPS3A, IFT56, CDK1, REX1BD, GYPE, DDX18, HUS1, CDC20, RPS20, CSTF2T, ATG5, MTRNR2L8, NME1-NME2, NME1, GTF2B, TOR1AIP1, SRFBP1, GAGE2C, GAGE2B, GAGE2A, ZMYM1, EIF2D, WDR11, SPATC1L, PRPF18,
PEX3, ADAT2, PPIL2, CDIPT, FDXACB1, ELOVL5, CFAP68, TOP2A, BAGE4, BAGE3, BAGE, GTF3C3, CENPW, WDR36, SSR3, ADPRS, RESF1, NDUFB3, HYCC2, RAMAC, RPF1, ATG101, EIF4A2, OR8G2P, CT45A7,
CT45A6, CT45A5, ADSS2, CEP120, ATAD2, ATAD3A, MAN2A2, CCDC88A, ZNF280A, CYREN, CYP4V2, PMVK, CMIP, H2BC4, H2AC6, ANKRD46, TGIF1, SKA2, PRR11, RINT1, NAF1, LRP6, TRIM59, SNRPC, NBN,
NOL8, CENPP, UBE2I, POT1, LAS1L, METTL13, DARS2, CENPL, CASC3, METAP1, PIH1D2, NKAPD1, RRP15, PPWD1, CENPK, PXMP4, MARCHF7, CAT, NOP16, MRPL16, HIGD2A, CDAN1, ZBTB45, TMEM222, STIL,
SFPQ, GNB2, SLC35A3, GPSM2, NDC80, METTL4, ZNF582, CT45A10, NUDT9, TM9SF4, NDUFS3, KBTBD4, ZNF107, CACTIN, SRP9, GTF2H4, NADK2, IST1, PSTK, ARHGEF12, SESN3, DYNC2I2, CDH23, ZNF253, WWOX,
NR2C1, VPS29, TSFM, RAD9B, ZCCHC4, SLC8A2, FAM13A, SAYSD1, LAMP1, HEY1, PRMT3, CFAP299, CCNI, C1orf74, AGK, TBC1D19, SNRPE, METTL5, INTS7, HMGCR, DTL, RPA2, MTIF2, CLTCL1, REXO4,
NFE2, IPO13, CELF3, SYCP2L, RC3H2, PMPCB, MRPS18C, HELQ, ZNF92, TMEM248, SCYL3, CENPN, AQR, ZCCHC7, BAG6, PIF1, DHX40, ZNF594, MZT1, DGCR8, BORA, ZNF74, SULT6B1, CEBPZOS, CFAP418,
RPL37, SLC25A53, EXD1, CHP1, CFAP36, TAS1R1, NOL9, SACK1D, PTMS, KIF15, KIAA1143, TRDMT1, FAM135A, UQCC6, INO80B, AURKAIP1, ARID2, AGBL3, MAP1LC3C, SELENOH, TP53I3, MMUT, CENPQ, UBE2L3, OPA1,
LEO1, PSMD5, ZNF501, CRBN, MIS18A, STAT6, CEP85L, CCAR2, ZNF292, PSME3, YJU2B, SGO1, CHFR, POC5, THAP7, STXBP3, STX18, PPFIA4, MCOLN1, PPOX, CCDC124, ADPRHL1, SUCO, BBLN, RUVBL1,
RACGAP1, EEFSEC, BMF, CACYBP, ATP5MC2, NMNAT1, LZIC, WTAP, SOD2, BBS5, TTC21B, UBALD2, TACO1, CLPB, RIMOC1, TPK1, OIP5, NUSAP1, BARHL1, ULK4, TMEM18, TAMM41, SLC39A3, GABPB2, CDK11B,
SRGAP2C, MAPK1, RUMY2, CSTPP1, SF3B5, RPLP0, MUL1, FKBP8, ZNF714, PDCL, RBL1, LANCL2, CCDC106, ST6GAL1, BCAS2, TARDBP, CDKN3, YIF1A, NOL7, ZNF681, MRPL42, POLE3, FAM86B1, C9orf43, SIRT4,
MTRF1L, SAMSN1, CNTRL, ATG4C, TBC1D12, RECQL, GOLT1B, RPL15, NRDC, NKIRAS1, EIPR1, CPQ, CLPTM1, HDAC2, GET1, DDX46, STX16, REEP3, JMJD1C, ANKRD13A, IFNAR1, NUDCD3, DNAJC6, JARID2, DPY19L4,
FAR1, UBE2S, EPHA10, TTC4, SLC27A4, ZNF669, UMAD1, MTPN, LUZP6, SRRT, WASHC5, NSMCE2, ZNF561, RBM28, PDCD7, NDUFA2, LOC389831, IK, CRB1, AKR1E2, SRSF3, COA6, TUT1, SCN9A, OR2L13,
TSLIG2, SDAD1, LSM2, CTNNB1, ANXA2R, TIPRL, PRC1, DOHH, CYCS, ATP8A1, STX6, NUTM1, NOP10, ZNF268, CCDC71L, ACYP2, CREBL2, YTHDF2, POLR2C, RPL11, HNRNPA0, KLHL12, HSD17B12, ZSCAN9, TTC14,
SLC7A11, RWDD1, PAQR4, P2RX6, ZNF398, POLR1F, ZCCHC24, SAAL1, USP35, SMC4, SAR1B, KCTD21, IFT80, DCLRE1B, AP4B1, AJUBA, TIPARP, TPRKB, KANSL3, CIT, BRPF1, TTK, PNO1, INTS2, CKMT1B,
TJP3, MARCHF4, TCAF1, XTBD1, TTC32, ERMAP, ZNF670, ZGRF1, LARP7, CWC25, CCT2, CABLES2, TCAF2, PDE4C, USP17L5, USP17L30, USP17L29, USP17L28, USP17L27, USP17L26, USP17L25, USP17L24, CCNB1, MRPS28, SACK1A,
PSMD14, NUS1, MCCC1, TRIM45, CHGB, VPS52, RPS18, MRPL39, ZNF721, TRIM5, PIGG, MIA3, GTF3C5, BPHL, S100Z, PPP6R1, FAM3C, AAR2, VDAC3, CFAP20, WDR70, RFC1, NR1H3, ACP2, CCNT1,
SUMF1, POLR3A, UCHL5, SLC24A1, RO60, PRPF40A, PABPN1, LMTK2, INTS14, DPP8, DDX1, ARL6IP6, TMEM181, RFX7, IMMP2L, GSTM4, G2E3, DCAF10, ACTL6B, UHRF2, NUP42, MAGOH, HERC1, FAM227B, EIF1AD,
DTWD1, BANF1, TRAPPC9, SLC25A38, PRRC2B, DEPDC1B, DDX50, SUPV3L1, SPC25, LSG1, ATP6V1G1, WDR48, SDHAF3, SCN11A, SS18, PTPRN, MRPL1, CCDC116, VARS1, TDRKH, SIKE1, BNIP3L, TMEM260, RLF, POLR2M,
PFDN4, RFESD, MST1, MRPL27, EME1, RBM42, PAK1IP1, MANEAL, C6orf52, BRF2, MRPS17, SLC25A16, LIN54, L1CAM, GHITM, ZNF335, XXYLT1, MTOR, MMADHC, LTN1, MTBP, MRPL13, ARB2A, CYB561D1, CHMP7,
ACBD6, GMNN, VIRMA, ZDHHC17, TTC5, SFSWAP, HPS5, GTF2H1, GOSR2, FBXW7, DDX39B, SF3B6, NOTCH2NLC, FAM228B, AP3S2, TMBIM4, KAT5, BORCS7, ZNF614, CUL3, ZNF830, TESK2, SEPSECS, POLR3B, PARK7,
CCT6B, SEC13, RFX1, NBPF1, VPS33A, TMED1, ITFG2, SLX9, ADAR, TOMM40, SREK1IP1, CWC27, CKMT1A, RNPS1, RAB3GAP2, LDAH, ETFBKMT, ARFGEF2, SRSF10, MCTS1, RUMY3, PSMC3, PPP1R37, SLC25A32, EMC2,
DCAF13, ABCA3, SRSF7, PLS1, PLK1, SETDB1, ZBED11, CCDC97, TRAF1, SNRPF, PRPF38B, MAP3K7, FBXL13, ARMC10, TMEM170A, RPUSD3, GTPBP10, TNPO1, RBM8A, PDCD6IP, SUGCT, RAB18, MPLKIP, ASAH1, UBE3D,
PARPBP, NUP37, LSM8, KIFBP, EIF4E, RTL10, RABGEF1, GNB1L, FRA10AC1, ZNF621, SSNA1, SLC2A12, RPS26, KDM5C, GORAB, FER, ANAPC2, AIFM1, MTMR14, LYL1, CSDE1, POLR2K, CHEK1, ZKSCAN4, WDR89,
THADA, STMP1, FAM149B1, ECD, ARL14EP, PPIH, PGBD4, PCBP2, EMC7, TSC1, SDF2L1, MED18, GFI1B, ZNF425, RPL35A, DRC9, BNIP1, ANKRD13C, ZKSCAN3, PLAC1, LARS2, CCNL1, ZNF426, SLC25A37, KNL1,
TAF1A, PDAP1, BUD31, ZNF16, USP16, TMEM242, TCAIM, RFC2, NUP35, HYLS1, CDK11A, TMEM168, SLC9B1, SAMTOR, ZKSCAN2, PSRC1, PLK4, ZNG1F, ZNG1E, ZNG1C, KAT7, DNAJB2, ZNF180, SP8, PPP2R5B,
POC1B-GALNT4, NUDT15, LZTFL1, RMND1, MBIP, MAP2K1, EXOSC6, DSTYK, CDC23, DCPH1, TMEM191B, TFCP2, PEF1, WDR74, SLC25A51, RPL38, PPIP5K2, NOC3L, LTV1, GIN1, CFAP69, BRAF, AP3B2, TMEM39B, NDUFB2,
CELSR3, ATF2, SZT2, MED8, C2orf42, SYNJ1, RPS19, DTX2, CZIB, RNPEP, PIP4P1, KIAA1586, AHCYL2, TMEM128, RSPH14, KPNB1, KLHL18, KIF9, ELAPOR2, DBF4B, AK2, ADGRL1, FANCI, BBS12, TRIM68,
TEFM, SYT7, PGBD5, NOC4L, MFF, DDX51, BDP1, UGDH, PLEKHM3, IQSEC3, DUS2, DDX28, COX6C, ZSCAN31, ZNF23, UBFD1, PRRC2C, OTUD6B, LARP4, ECE1, EARS2, COQ7, TSPYL4, TFPT, PRPF31,
PNPLA6, OXR1, MRPS31, MRPL54, ETFDH, DSE, DCXR, CPLX2, C4orf46, APBA3, ZFP91, UBE2V2, SEM1, PRR14, PAXX, KCTD7, HEXA, EIF4G2, CPPED1, CALB1, MORN2, MED20, DHX57, CCZ1B, BYSL,
WDR83OS, WDR83, TTI2, TMEM87A, SMYD3, SLC39A6, SCAND1, RBSN, PRDX1, LRIG2, GANC, ACTR3C, RPSA, NCAPG, COQ3, USF1, HJURP, FBXL5, EIF3E, CCNB2, TOMM6, SMG5, PKD2L2, HEMK2, MED7
